# 2022-09-10 00:00:00

Organism: Mus musculus
Source: miEAA, miRTarBase mature

microRNAs (1):
mmu-miR-124-3p
